Organism: Homo sapiens
Source: ChEA3 tissue library, ovary
Content: genes co-expressed with the factor in samples of this tissue

Co-expressed genes (300):
GAPDHP46 CNOT2 SPDYA MPHOSPH9 POU6F1 SERINC4 CHEK1 KRT18P31 RP4-575N6.2 RNF122 SWAP70 HNRNPK FANCE LRRC2 RP11-390M11.1 CTD-2014B16.2 AC004893.10 TMEM213 RP11-274J7.3 SEC14L5 ZNF473 DPH3P2 RPS27AP2 AL023806.1 FAM184B
HSP90AA2P NANOGNBP3 ZNF807P RPL13P4 DOCK11P1 MAP3K6 GLRA3 SLC35G4 RPS20P24 OR52X1P RP11-211N8.3 GS1-44D20.1 RPS8P3 TTLL5 MTND6P3 RSKR CTD-3035D6.1 DHX9P1 RP5-827C21.1 NPIPA5 TRIM22 MYCT1 PECR AC008746.5 CCT3
RP11-578F21.3 RP11-293A21.2 CTD-2540L5.9 PAIP1P1 SNX18P3 ZNF438 DDX31 NPIPA8 TUBGCP5 RP11-388M20.7 GAB3 SETP4 EEF1A1P22 PDE4DIPP4 RABL2A FOXI3 ADAM21P1 PABPC1L2B RP11-506B6.7 ZBTB35 CTD-2521M24.4 DMRTC1 CIRBP MTCO3P22 FEM1AP4
ENO1P1 FRS3 KAT2A EEF1A1P15 PGAM4 KCNQ5 RP11-416N13.1 P2RX3 FTH1P23 PCDHB10 MTND2P12 RPL23AP36 NPM1P26 ZNF577 AGO2 DMRTC1B DUOX1 AGER HAVCR2 SUCLG2P2 CYP7B1 PTDSS1 ZNF326 PODNL1 ATXN1
ALKBH6 ZNF780A MS4A10 MARCKSL1P2 RP11-404P21.8 NOL12 HNRNPA1P14 TBC1D3JP CIR1P1 RP11-510I21.1 RP11-989E6.13 LRIG2 LAGE3P1 RP11-390P2.2 TPST1 RBMX2 GLB1L DMP1 MAST1 ACBD4 GAPDHP40 TM4SF20 FBXO15 RALGAPA2 CHST5
AC003002.6 UNC119B SPDYE9 TTC29 CHIT1 MTMR14 RNF8 GFRA2 RP11-492I2.1 RALGAPA1P1 HSP90AB3P AF011889.5 ZNF415P1 ANKRD13C ATP6V1G2 PDE4A HOGA1 FKBP14 SHC3 HRNR RPL5P4 DIPK2B CFAP46 RPL7P41 HNRNPRP1
LINC00674 C6orf118 WASHC2FP PTCH2 ZNF683 TRNT1 SDF2 EXOC8 PPP4R3C RP11-1264N5.1 RP11-162G10.1 CH17-472G23.4 EEF1A1P27 NBPF3 AC006026.1 GTF3C2 GIN1 EIF3EP2 ZNF821 AMN1 MIOX MKRN5P PDHX PRORY NPFFR1
CMKLR1 PHF12 SUZ12P1 RP4-730K3.3 ENPP7P2 EEPD1 TBC1D32 FDPSP7 AC066615.1 GS1-124K5.12 GS1-114I9.3 CALML4 MT-ND2 SMG9 AL354828.1 ZNF347 AC002429.5 SART3 METTL5 VDAC1P8 SIRAL2 EXOC3 MUC6 DEAF1 TMEM186
ANKRD23 RP11-176H8.1 TRIM71 DALRD3 KRT2 ZCWPW2 CCDC40 CCR4 BCLAF3 RECQL5 TMEM256-PLSCR3 SULT1B1 CTD-3092A11.3 RP11-635N19.2 CBX7 CTD-2311M21.2 ZNF286A ZNF141 RP11-567M21.3 MTND5P1 SETD4 XKR9 TEX101 PRR23C REPS1
CANT1 RPS6P25 KHDRBS3 AC108925.1 ERCC4 BNIP3P41 PYROXD2 IL17RD FAN1 SDHAP1 DSC2 ABCB10P3 TBC1D8 EEF2KMT B4GALNT3 ZBTB3 DOK2 SLITRK5 CSNK1A1 C15orf61 AC004158.1 TNFRSF11A CRYGN PACRGL NIM1K
KIF19 RP13-395E19.4 RP11-83J16.1 STEEP1 PLXNA2 MYOZ3 SPDYE11 ZRSR2 LYPD5 PRORSD1P ZNF667 ANKRD36P1 DIAPH1 SPIN2A TYR SPDYE10 RPS11P6 FLJ42102 SPECC1 OSTCP2 BICRA FUT1 RPL7L1 CES3 ABHD18
PIK3C2B DBR1 MYO5BP1 RPF1 GBP1P1 AC002310.17 POLR3D TSGA10 KAT8 VWA5B1 CSNK1E DDX55 ZFYVE26 SULT1C5P RP11-849H4.2 ORC4 LINC02898 BAIAP2L1 NDUFB4P11 DSTYK FAM161A STARD8 FRMPD1 AC016142.1 AC104981.1

Transcription factor: ZBTB39 (zinc finger and BTB domain containing 39)
